Organism: Danio rerio
Source: ZFIN single-gene phenotypes, by affected structure or process
Aspect: zebrafish anatomy

Genes whose perturbation gives this phenotype (2):
- ednraa (endothelin receptor type Aa): (decreased distribution) ednraa<tj262/tj262> (AB) ZDB-PUB-190301-5
- ankk1 (ankyrin repeat and kinase domain containing 1): (decreased distribution) ankk1<qm3/qm3> (TU) ZDB-PUB-220226-24

Further genes annotated to more specific terms (2):
- cdnf (cerebral dopamine neurotrophic factor)
- kiss2 (kisspeptin 2)

Phenotype: parvocellular preoptic nucleus
Diencephalic nucleus that is part of the preoptic area. From Neuroanatomy of the Zebrafish Brain.
Identifier: ZFA:0001680
Parent terms: is a diencephalic nucleus
Child terms with annotated genes: rostral parvocellular preoptic nucleus (2)
